GO term: N-acetylglucosamine kinase activity
Species: Danio rerio
Database: Gene Ontology annotations
Description: Catalysis of the reaction: N-acetyl-D-glucosamine + ATP = N-acetyl-D-glucosamine 6-phosphate + ADP + H+.
Identifier: GO:0045127
Parent terms: is a carbohydrate kinase activity
Aspect: molecular function
Evidence codes: IBA biological aspect of ancestor; IEA electronic annotation

Genes annotated directly (1):
- nagk (N-acetylglucosamine kinase): enables, IEA; IBA
